PYHIN1
Homo sapiens, miEAA, miRTarBase mature

microRNAs (5):
- hsa-miR-1277-5p
- hsa-miR-1305
- hsa-miR-190a-3p
- hsa-miR-205-3p
- hsa-miR-5011-5p
